PMC7300007-41598 2020 66902 MOESM2 ESM.xlsx-HALLMARK UV RESPONSE UP-ID HALLMARK UV RESPONSE UP Name UV Response Upregulated Genes
Homo sapiens, Enrichr library Rummagene signatures

Study: PMC7300007
Set type: gene sets mined from supplementary tables of open-access papers
Resource: https://rummagene.com/

Labelled up (32):
ABCB1, AP2S1, ASNS, ATP6V1C1, BAK1, BSG, CDC5L, DDX21, DNAJA1, DNAJB1, EIF2S3, EIF2S3B, FEN1, HNRNPU, HSPA13, LYN, MARK2, MRPL23, NXF1, POLE3, PPAT, PPIF, PRKCD, PRPF3, PSMC3,
RFC4, SIGMAR1, SLC25A4, SQSTM1, STIP1, TAP1, TFRC
